negative regulation of mRNA cis splicing, via spliceosome
Saccharomyces cerevisiae S288C, Gene Ontology annotations

Any process that stops, prevents or reduces the frequency, rate or extent of mRNA cis splicing, via spliceosome.

Identifier: GO:1905745
Parent terms: is a negative regulation of mRNA splicing, via spliceosome; is a regulation of mRNA cis splicing, via spliceosome
Regulates: negatively regulates mRNA cis splicing, via spliceosome
Aspect: biological process
Evidence codes: IDA direct assay

Genes annotated directly (1):
- PRP22 (DEAH-box ATP-dependent RNA helicase PRP22): involved in, IDA PMID:40876859
